microRNA set: UGUGUCA
Species: Homo sapiens
Database: miEAA, miRBase Seed family mature

microRNAs (1):
- hsa-miR-592
